Set: receptor recycling (GO:0001881)
Species: Drosophila melanogaster
Database: FlyEnrichr library GO Biological Process GeneRIF
Set type: genes linked to the term through PubMed papers that mention both

Genes (15):
aux, crb, Egfr, Git, God60D, krz, mys, N, numb, Osi21, Rab11, Rme-8, serp, trpl, wash
